Mutated oxalosuccinate decarboxylase (mIDH1)
Therapeutic Target Database, clinical trial target

Gene: IDH1
Synonyms: PICD (mutated); Oxalosuccinate decarboxylase (mutated); NADP(+)-specific ICDH (mutated); Isocitrate dehydrogenase [NADP] cytoplasmic (mutated); IDP (mutated); IDH (mutated); Cytosolic NADP-isocitrate dehydrogenase (mutated)
Class: Short-chain dehydrogenases reductase
EC number: EC 1.1.1.42
Function: Catalyses the NADPH-dependent reduction of alpha-ketoglutarate to R(-)-2-hydroxyglutarate (2HG).

Drugs by highest clinical status
Phase 1: BAY1436032 (inhibitor)
